Organism: Saccharomyces cerevisiae S288C
Source: Alliance of Genome Resources disease annotations
Evidence codes: IEA electronic annotation; IMP mutant phenotype; ISS sequence or structural similarity

Associated genes (1):
- VPS53 (Vps53p): implicated, IMP PMID:26357016; ISS based on VPS53 (Hsa) PMID:26357016 | implicated via orthology, IEA based on VPS53 (Hsa)

Disease: pontocerebellar hypoplasia type 2E
A pontocerebellar hypoplasia that is characterized by profoundly impaired intellectual development, progressive microcephaly, spasticity, and early-onset epilepsy that has material basis in compound heterozygous mutation in the VPS53 gene on chromosome 17p13.
Identifier: DOID:0060271
Synonyms: PCH2E
Parent terms: is a autosomal recessive disease; is a pontocerebellar hypoplasia type 2
